interleukin-27-mediated signaling pathway (GO:0070106)
Mus musculus, miEAA, GO Annotations indirect mature

microRNAs (29):
mmu-miR-351-5p, mmu-miR-425-5p, mmu-miR-24-3p, mmu-miR-142a-3p, mmu-miR-466e-3p, mmu-miR-1896, mmu-miR-3102-3p, mmu-miR-669f-3p, mmu-miR-1199-5p, mmu-miR-466a-3p, mmu-miR-709, mmu-miR-23a-3p, mmu-miR-467g, mmu-miR-146a-5p, mmu-miR-875-5p, mmu-miR-3082-3p, mmu-miR-466d-3p, mmu-miR-130a-3p, mmu-miR-125a-5p, mmu-miR-125b-5p, mmu-miR-1934-5p, mmu-miR-301b-3p, mmu-miR-19b-3p, mmu-miR-466n-3p, mmu-miR-669m-3p,
mmu-miR-149-5p, mmu-miR-1195, mmu-miR-297b-3p, mmu-miR-3089-5p
